Disease: Bietti crystalline corneoretinal dystrophy
Species: Mus musculus
Database: Rat Genome Database disease ontology annotations
Description: A retinal degeneration that is characterized by crystals in the cornea, shiny deposits on the retina and progressive atrophy of the retina, choriocapillaris and choroid, has material basis in autosomal recessive inheritance of homozygous or compound heterozygous mutation in the CYP4V2 gene on chromosome 4q35.
Identifier: DOID:0050664
Synonyms: BCD; Bietti's crystalline corneoretinal dystrophy; Bietti's crystalline dystrophy; Bietti Crystalline Dystrophy; Bietti Crystalline Retinopathy; Bietti tapetoretinal degeneration with marginal corneal dystrophy
Parent terms: is a corneal dystrophy; is a retinal disease; is a retinal degeneration
Evidence codes: IAGP association of genotype and phenotype; ISO sequence orthology

Genes annotated directly (3):
- Th (tyrosine hydroxylase): ISO from ClinVar PMID:25741868
- Cyp4v3 (cytochrome P450, family 4, subfamily v, polypeptide 3): IAGP from MouseDO; ISO from CTD; ISO from OMIM; 1 more
- Abca4 (ATP-binding cassette, sub-family A member 4): ISO from ClinVar PMID:10958761
